ligand-modulated transcription factor activity
Gallus gallus, Gene Ontology annotations

A DNA-binding transcription factor activity regulated by binding to a ligand and that modulates the transcription of specific genes and gene sets. Examples include the lac and trp repressors in E.coli and steroid hormone receptors.

Identifier: GO:0098531
Synonyms: direct ligand regulated sequence-specific DNA binding transcription factor activity; transcription factor activity, direct ligand regulated sequence-specific DNA binding
Parent terms: is a DNA-binding transcription factor activity
Child terms with annotated genes: nuclear receptor activity (57)
Aspect: molecular function
Evidence codes: IEA electronic annotation

Genes annotated directly (1):
- BACH1 (BTB domain and CNC homolog 1): enables, IEA

Further genes annotated to more specific terms (57):
A0A8V0ZYL9, ABHD2, AHR1A, AHR1B, AHR2, AHRR, AR, ARNT, ESR1, ESR2, ESRRB, ESRRG, GPER1, HNF4A, HNF4beta, HNF4G, LOC121107540, LOC419080, LOC419888, LOC777082, NKX3-1, NR1D1, NR1D2, NR1H3, NR1H4,
NR1I3, NR2E1, NR2F1, NR2F2, NR2F6, NR3C1, NR4A1, NR4A2, NR4A3, NR5A1, NR5A2, NR6A1, PAQR7, PAQR8, PDE3A, PGR, PPARA, PPARD, PPARG, RARA, RARB, RORA, RORB, RORBL, RORC,
RXRA, RXRG, SREBF1, STAT3, THRA, THRB, VDR
